Organism: Homo sapiens
Source: CellMarker 2.0
Tissue: Primitive streak
Condition: normal

Marker genes (2):
- LHX1 (LIM homeobox 1): experiment (PMID 16258519)
- MIXL1 (Mix paired-like homeobox): experiment (PMID 16258519)

Cell type: Primitive streak cell, Primitive streak
Papers: Efficient differentiation of human embryonic stem cells to definitive endoderm. Nature biotechnology 2005 (PMID 16258519)
